Organism: Xenopus tropicalis
Source: Gene Ontology annotations
Aspect: molecular function
Evidence codes: IBA biological aspect of ancestor

Genes annotated directly: enables, IBA (4):
LOC100488353, slc5a12, slc5a5, slc5a8

Further genes annotated to more specific terms (31):
slc10a3, slc6a14.2, slc6a20, slc1a6, slc10a6, LOC100496215, slc6a5, slc6a14, slc6a8, slc10a2, slc10a1, slc38a2, XB5944457, slc1a3, slc1a2, slc13a3, slc6a11, slc6a6, slc6a1, slc13a2, slc23a2, slc13a5, slc1a7, slc6a7, zfyve9,
slc6a12, slc10a4, slc1a1, LOC100496635, slc6a15, slc6a8l

GO term: organic acid:sodium symporter activity
Enables the transfer of a solute or solutes from one side of a membrane to the other according to the reaction: organic acid(out) + Na+(out) = organic acid(in) + Na+(in).
Identifier: GO:0005343
Parent terms: is a solute:sodium symporter activity
Child terms with annotated genes: proline:sodium symporter activity (4); gamma-aminobutyric acid:sodium:chloride symporter activity (7); taurine:sodium symporter activity (1); bile acid:sodium symporter activity (5); L-ascorbate:sodium symporter activity (2); glycine:sodium symporter activity (1); alanine:sodium symporter activity (1); branched-chain amino acid:sodium symporter activity (2); sodium:dicarboxylate symporter activity (10); monocarboxylate:sodium symporter activity (1)
